Organism: Danio rerio
Source: Alliance of Genome Resources disease annotations
Evidence codes: IEA electronic annotation

Associated genes (1):
- kcna10a (potassium voltage-gated channel subfamily A member 10a): implicated via orthology, IEA based on Kcna10 (Mmu)

Further genes annotated to more specific terms (29):
- aqp4 (aquaporin 4)
- foxi1 (forkhead box i1)
- foxi3a (forkhead box I3a)
- foxi3b (forkhead box I3b)
- hsp70.1 (heat shock cognate 70-kd protein, tandem duplicate 1)
- hsp70.3 (heat shock cognate 70-kd protein, tandem duplicate 3)
- hsp70l (heat shock cognate 70-kd protein, like)
- hspa1b (heat shock protein family A (Hsp70) member 1B)
- kcnj10a (potassium inwardly rectifying channel subfamily J member 10a)
- kdm6a (lysine demethylase 6A)
- kdm6al (lysine (K)-specific demethylase 6A, like)
- kmt2d (lysine methyltransferase 2D)
- mhc1uba (major histocompatibility complex class I UBA)
- mhc1uma (major histocompatibility complex class I UMA)
- mhc1zba (major histocompatibility complex class I ZBA)
- mhc1zca (major histocompatibility complex class I ZCA)
- mhc1zda (major histocompatibility complex class I ZDA)
- mhc1zea (major histocompatibility complex class I ZEA)
- mhc1zfa (major histocompatibility complex class I ZFA)
- mhc1zja (major histocompatibility complex class I ZJA)
- mhc2d8.45b1 (major histocompatibility complex class II d8.45b1)
- mhc2dab (major histocompatibility complex class II DAB gene)
- mhc2dbb (major histocompatibility complex class II DBB gene)
- mhc2dcb (major histocompatibility complex class II DCB gene)
- mhc2dgb (major histocompatibility complex class II DGB gene)
- mthfr (methylenetetrahydrofolate reductase (NAD(P)H))
- ptpn22 (protein tyrosine phosphatase non-receptor type 22)
- rfc1 (replication factor C (activator 1) 1)
- slc26a4 (solute carrier family 26 member 4)

Disease: vestibular disease
An inner ear disease that is located in the vestibular system.
Identifier: DOID:3426
Synonyms: vertigo, vestibular disorder; vestibular diseases
Parent terms: is a inner ear disease
Child terms with annotated genes: enlarged vestibular aqueduct (5); Kabuki syndrome (3); Bilateral Vestibulopathy (1); Vertigo (20)
